GO term: phosphatidylinositol-3-phosphate biosynthetic process
Species: Bos taurus
Database: Gene Ontology annotations
Description: The chemical reactions and pathways resulting in the formation of phosphatidylinositol-3-phosphate, a phosphatidylinositol monophosphate carrying the phosphate group at the 3-position.
Identifier: GO:0036092
Synonyms: phosphatidylinositol-3-phosphate anabolism; phosphatidylinositol-3-phosphate biosynthesis; phosphatidylinositol-3-phosphate formation; phosphatidylinositol-3-phosphate synthesis; PI(3)P biosynthesis; PtdIns3P biosynthesis
Parent terms: is a phosphatidylinositol phosphate biosynthetic process
Aspect: biological process
Evidence codes: IBA biological aspect of ancestor; IDA direct assay; IEA electronic annotation

Genes annotated directly (3):
- PIK3C3 (phosphatidylinositol 3-kinase catalytic subunit type 3): involved in, IBA; IEA
- PIK3CA (phosphatidylinositol-4,5-bisphosphate 3-kinase catalytic subunit alpha): involved in, IDA PMID:11038173; IBA
- UVRAG (UV radiation resistance associated): involved in, IBA; IEA

Genes annotated directly: involved in, IEA (6):
- PIK3C2G (phosphatidylinositol-4-phosphate 3-kinase catalytic subunit type 2 gamma)
- ATG14 (autophagy related 14)
- INPP4B (inositol polyphosphate-4-phosphatase type II B)
- PIK3CG (phosphatidylinositol-4,5-bisphosphate 3-kinase catalytic subunit gamma)
- INPP4A (inositol polyphosphate-4-phosphatase type I A)
- FIG4 (FIG4 phosphoinositide 5-phosphatase)

Genes annotated directly: involved in, IBA (4):
PIK3C2A, PIK3C2B, PIK3CB, PIK3CD
